Organism: Arabidopsis thaliana
Source: Gene Ontology annotations
Aspect: biological process
Evidence codes: IEA electronic annotation; IMP mutant phenotype

Genes annotated directly (4):
- KEA3 (K+ efflux antiporter 3): acts upstream of or within, IMP PMID:27335350 | involved in, IMP PMID:27783435
- BBX21 (salt tolerance homolog2): acts upstream of or within, IMP PMID:29555784
- AT3G49720 (uncharacterized protein): involved in, IMP PMID:27208234; IEA
- CGR3 (uncharacterized protein): involved in, IMP PMID:27208234; IEA

GO term: positive regulation of photosynthesis
Any process that activates or increases the frequency, rate or extent of photosynthesis.
Identifier: GO:1905157
Synonyms: up regulation of photosynthesis; up-regulation of photosynthesis; upregulation of photosynthesis
Parent terms: is a positive regulation of metabolic process; is a regulation of photosynthesis
Regulates: positively regulates photosynthesis
